Set: PPP5C
Organism: Homo sapiens
Source: Harmonizome dataset MSigDB Cancer Gene Co-expression Modules
Set type: co-expressed gene
Association: gene-gene associations by co-expression of genes across collections of microarray samples
Measurement: gene expression by microarray or RNA-seq
protein phosphatase 5, catalytic subunit. This gene encodes a serine/threonine phosphatase which is a member of the protein phosphatase catalytic subunit family. Proteins in this family participate in pathways regulated by reversible phosphorylation at serine and threonine residues; many of these pathways are involved in the regulation of cell growth and differentiation. The product of this gene has been shown to participate in signaling pathways in response to hormones or cellular stress, and elevated levels of this protein may be associated with breast cancer development. Alternative splicing results in multiple transcript variants. [provided by RefSeq, Feb 2011] (NCBI Entrez Gene Database, 5536)
Link: http://www.broadinstitute.org/gsea/msigdb/cards/MORF_PPP5C

Genes (90):
MTX1, SSR1, GRIP2, CETN3, TRIM27, ENTREP1, BRCA1, CPSF4, PLEKHB1, SYNJ2, BAHD1, SPRED2, CSTF3, SLC25A11, PIGF, JRK, MEA1, HACL2, CLP1, RAP1A, NFYB, IMPA1, FNTB, ATP6V0A2, FANCI,
RFC5, CAMK2G, SH2B1, TMEM11, PDXDC1, BTD, KRT33A, NR2C1, NKRF, CHD3, MUTYH, KLHDC10, PHF10, SLC30A3, EXTL3, GSK3B, CYP4F12, FRYL, KLHL18, TAF2, MFN1, TTI1, ERAL1, FANCG, GRIK5,
SPAST, BPHL, RBBP8, PIK3R2, SCAMP1, ZNF500, PFDN6, POP4, INPP5E, CLPX, NFRKB, GALNT2, PPP5C, REV3L, SIGMAR1, PAXIP1, ERCC2, PIGB, EP400, WDR62, SLC24A1, MSH3, PCGF1, ATRX, EIF5B,
RPS6KB2, FDXR, DIMT1, TMEM94, HTR7, CDK13, HNRNPL, AMFR, KIAA0586, ZNF592, MC2R, NMT1, CCNF, FOXD1, UBE4B
